# autosomal dominant intellectual developmental disorder 78

Organism: Mus musculus
Source: Alliance of Genome Resources disease annotations
Evidence codes: IEA electronic annotation

An autosomal dominant intellectual developmental disorder that is characterized by neurodevelopmental abnormalities including intellectual disability, language and motor delays, autism spectrum disorder, and epilepsy or seizures and that has material basis in heterozygous mutation in the INTS6 gene on chromosome 13q14.

Associated genes (1):
- Ints6 (integrator complex subunit 6): implicated via orthology, IEA based on INTS6 (Hsa)

Identifier: DOID:0081467
Synonyms: INTELLECTUAL DEVELOPMENTAL DISORDER, AUTOSOMAL DOMINANT 78
Parent terms: is a autosomal dominant intellectual developmental disorder
